Organism: Homo sapiens
Source: DisGeNET, all sources
Class: Disease or Syndrome

Score 0.3 or more (1):
EPCAM

Score below 0.1, mostly text-mined (31):
- MAPT (microtubule associated protein tau)
- TARDBP (TAR DNA binding protein)
- SPINT2 (serine peptidase inhibitor, Kunitz type 2)
- CLDN7 (claudin 7)
- ST14 (ST14 transmembrane serine protease matriptase)
- TMEM106B (transmembrane protein 106B)
- ADCY3 (adenylate cyclase 3)
- APOE (apolipoprotein E)
- CD68 (CD68 molecule)
- CFL1 (cofilin 1)
- COMT (catechol-O-methyltransferase)
- CYP2E1 (cytochrome P450 family 2 subfamily E member 1)
- DECR1 (2,4-dienoyl-CoA reductase 1)
- NQO1 (NAD(P)H quinone dehydrogenase 1)
- GFAP (glial fibrillary acidic protein)
- GSK3B (glycogen synthase kinase 3 beta)
- GSTM1 (glutathione S-transferase mu 1)
- IL6 (interleukin 6)
- MAG (myelin associated glycoprotein)
- MAP2 (microtubule associated protein 2)
- NOS3 (nitric oxide synthase 3)
- PRNP (prion protein (Kanno blood group))
- CCL11 (C-C motif chemokine ligand 11)
- SNCA (synuclein alpha)
- THBS1 (thrombospondin 1)
- SYNGR3 (synaptogyrin 3)
- TUBB3 (tubulin beta 3 class III)
- TUBB4A (tubulin beta 4A class IVa)
- SGSM3 (small G protein signaling modulator 3)
- SLCO6A1 (solute carrier organic anion transporter family member 6A1)
- GSTK1 (glutathione S-transferase kappa 1)

Disease: DIARRHEA 5, WITH TUFTING ENTEROPATHY, CONGENITAL
UMLS: C2750737
